# phosphatidylinositol 3-kinase/protein kinase B signal transduction

Organism: Canis lupus familiaris
Source: Gene Ontology annotations
Aspect: biological process
Evidence codes: IBA biological aspect of ancestor; IEA electronic annotation

An intracellular signaling cassette that starts with phosphatidylinositol 3-kinase (PI3K) activation, production of phosphatidylinositol 3-phosphate (PI3P), activation of PDK1, which recruits and ending with the activation of protein kinase B (PKB, also known as Akt). PI3K is activated by cell surface receptors. Note that PTEN is an inhibitor of the pathway.

Genes annotated directly (5):
- IRS2 (insulin receptor substrate 2): involved in, IBA
- IRS4 (insulin receptor substrate 4): involved in, IBA
- NYAP2 (neuronal tyrosine-phosphorylated phosphoinositide-3-kinase adaptor 2): involved in, IEA; IBA
- PIK3CB (phosphatidylinositol-4,5-bisphosphate 3-kinase catalytic subunit beta): involved in, IEA; IBA
- PIK3CD (phosphatidylinositol-4,5-bisphosphate 3-kinase catalytic subunit delta): involved in, IEA; IBA

Genes annotated directly: involved in, IEA (18):
- ATG14 (autophagy related 14)
- EDN1 (endothelin 1)
- EGFR (epidermal growth factor receptor)
- ERBB3 (erb-b2 receptor tyrosine kinase 3)
- GATA3 (GATA binding protein 3)
- GSK3B (glycogen synthase kinase 3 beta)
- LOC100856339 (phosphatidylinositol 3-kinase regulatory subunit gamma)
- MTOR (mechanistic target of rapamycin kinase)
- NYAP1 (neuronal tyrosine phosphorylated phosphoinositide-3-kinase adaptor 1)
- PDK1 (pyruvate dehydrogenase kinase 1)
- PDPK1 (3-phosphoinositide dependent protein kinase 1)
- PEAR1 (platelet endothelial aggregation receptor 1)
- PIK3CA (phosphatidylinositol-4,5-bisphosphate 3-kinase catalytic subunit alpha)
- PIK3R2 (phosphoinositide-3-kinase regulatory subunit 2)
- PIK3R4 (phosphoinositide-3-kinase regulatory subunit 4)
- PTEN (phosphatase and tensin homolog)
- STAT3 (signal transducer and activator of transcription 3)
- ZFP36L1 (ZFP36 ring finger protein like 1)

Genes annotated directly: involved in, IBA; IEA (7):
A0A8I3Q402, IRS1, PIK3C2A, PIK3C2B, PIK3C2G, PIK3CG, RGCC

Identifier: GO:0043491
Synonyms: phosphatidylinositol 3-kinase signaling/protein kinase B signal transduction; PI3K-PKB/Akt pathway; PI3K/Akt signal transduction; PI3K/PKB signal transduction
Parent terms: is a intracellular signaling cassette
